Organism: Saccharomyces cerevisiae S288C
Source: Saccharomyces Genome Database phenotype annotations

Genes whose perturbation gives this phenotype (2):
- ILS1 (isoleucine--tRNA ligase ILS1): null, heterozygous diploid, systematic mutation set PMID:24360837
- YBL077W: null, heterozygous diploid, systematic mutation set PMID:24360837

Phenotype: resistance to chemicals: decreased (spiroketal)
Parent terms: is a resistance to chemicals: decreased
